RAB27B
Homo sapiens, miEAA, NPInter mature

microRNAs (34):
hsa-miR-1179, hsa-miR-1248, hsa-miR-1262, hsa-miR-1298-5p, hsa-miR-144-3p, hsa-miR-154-3p, hsa-miR-199a-3p, hsa-miR-199b-3p, hsa-miR-2054, hsa-miR-21-3p, hsa-miR-2115-3p, hsa-miR-2116-3p, hsa-miR-22-3p, hsa-miR-222-3p, hsa-miR-3074-3p, hsa-miR-3115, hsa-miR-3121-3p, hsa-miR-3129-5p, hsa-miR-3140-3p, hsa-miR-32-3p, hsa-miR-325, hsa-miR-361-3p, hsa-miR-374a-3p, hsa-miR-376c-3p, hsa-miR-454-3p,
hsa-miR-493-3p, hsa-miR-545-3p, hsa-miR-548s, hsa-miR-585-3p, hsa-miR-590-3p, hsa-miR-609, hsa-miR-628-3p, hsa-miR-629-3p, hsa-miR-664a-3p
